Organism: Pseudomonas aeruginosa PAO1
Source: Gene Ontology annotations
Aspect: biological process
Evidence codes: IBA biological aspect of ancestor; IMP mutant phenotype

Genes annotated directly (2):
- PA5075 (ABC transporter permease): involved in, IBA
- PA1340 (amino acid ABC transporter permease): involved in, IMP PMID:18310026; IBA

GO term: L-glutamine transport
The directed movement of glutamine, 2-amino-4-carbamoylbutanoic acid, into, out of or within a cell, or between cells, by means of some agent such as a transporter or pore.
Identifier: GO:0006868
Parent terms: is a neutral amino acid transport; is a L-amino acid transport
Child terms with annotated genes: L-glutamine import across plasma membrane (1)
